Relations of Homo sapiens ASNSD1 in curated interaction databases, through Pathway Commons

ASNSD1 interacts with FKBP5 (BioGRID) [PMID 35271311]; GNB2 (BioGRID) [PMID 37689310]; MED14 (BioGRID) [PMID 35271311]; NFYC (BioGRID) [PMID 35140242]; NHERF1 (BioGRID) [PMID 33961781]; PDZK1 (BioGRID) [PMID 28514442, 33961781]; PDZK1P1 (IntAct) [PMID 28514442]; PFDN6 (BioGRID) [PMID 35271311]; POLR1D (BioGRID) [PMID 35271311]; POLR2B (BioGRID) [PMID 35271311]; POLR2E (BioGRID) [PMID 35271311]; POLR2H (BioGRID) [PMID 35271311]; POLR2K (BioGRID) [PMID 35271311]; POLR3B (BioGRID) [PMID 35271311]; PPP1CC (BioGRID) [PMID 30344098]; PTGES3 (BioGRID) [PMID 35271311]; PTPN3 (BioGRID) [PMID 28675297]; PTPRA (IntAct/BioGRID) [PMID 28514442, 33961781]; RAF1 (BioGRID) [PMID 36244648]; RFPL3 (IntAct/BioGRID) [PMID 26186194, 28514442, 33961781]; RNF43 (BioGRID) [PMID 35676246]; RPAP2 (BioGRID) [PMID 35271311]; RUVBL1 (BioGRID) [PMID 35271311]; RUVBL2 (BioGRID) [PMID 35271311]; SCRIB (IntAct) [PMID 29144123, 30126976].
ASNSD1 interacts with SLURP1 (BioGRID) [PMID 33961781]; SNTB1 (IntAct) [PMID 29144123, 30126976]; SNX27 (BioGRID) [PMID 34315543]; WWP2 (BioGRID) [PMID 31048545].